ONECUT1 (one cut homeobox 1)
Homo sapiens, ChEA3 tissue library, skin

Content: genes co-expressed with the factor in samples of this tissue

Co-expressed genes (300):
DLGAP3, AC079753.4, SHANK1, AC115115.4, FAM169BP, PCSK5, POU2AF1, BLK, GSG1L, ARL10, KRTAP21-4P, MUC3A, RP11-536C10.3, SLC4A5, ATXN3, KCNJ6, RP11-483E23.2, TRAV12-3, CABP1, HLA-V, TNR, USP17L9P, TRBV13, RBM47, TTC7B,
AGO2, MROH7, CCDC141, ZNF585B, SHISAL2A, MANSC4, CSMD1, SRRM4, NRN1, GABRA2, PLCXD3, TSPY3, CTLA4, MC2R, NDP, TIGIT, ROCK1P1, BORCS8, IL17REL, DRD5P2, DUX4L21, GRM2, DUX4L25, CLUHP11, SIRPG,
HHLA1, PDE10A, RP11-466P24.5, RP11-814E24.1, FAM90A13, GOLGA2, ANKRD30BL, ADGRF5P1, CCR4, AC009299.4, STK33, CT476828.20, AL023806.1, RP11-572H4.1, MAB21L3, DNAJB8, HOXB13, RP11-492C2.1, LST1, OR6S1, CMSS1, OMP, IKZF3, ZNF670-ZNF695, TAC4,
MYORG, SHISA9, REPS2, LSAMP, FCRL3, USP17L24, USP17L25, USP17L26, MUC6, SLC22A8, NLRC5, NPHS2, OR6W1P, FAM9A, THSD7B, TUBB8P11, DBH, CYP2C9, PRAMEF25, PYY3, CTC-339O9.2, TUBB1P2, REG1CP, GAD2, MTND5P3,
FGF13, CICP3, NADSYN1, ZNF831, ZC3H11D, EHMT1, TMEM179, LDLRAD4, DMRTB1, NPAP1P6, CD300E, CCDC125, ACOT11, PKNOX2, NEFLP1, CROCC, NEGR1, FAM166AP2, DUX4L19, CECR7, RTKN2, HLA-DPB2, MTRFR, SCN2B, RP11-52B19.8,
MYLK3, CCDC88C, OBSCN, TTC34, ZFHX3, GAPDHP53, RP11-47I22.4, CACNA1I, KBTBD13, ERVW-1, KMT2D, UNC80, PPP2R2B, KCNB1, MZB1, WTIP, ELOA3P, FBXO15, FAM231C, CTD-2197M16.1, ZNF519, GADL1, NPIPB4, MTCO2P20, ADCY2,
AC134915.1, AC005255.6, TBC1D29P, TRIM15, RPS6KL1, DMRTC1, RP13-279N23.2, RP11-428F18.2, KSR2, KIAA1328, B4GALNT2, DNM1P47, LRRK1, GPC2, RP11-822E23.5, RP11-813B8.1, AF121897.4, NELL2, PGM5P2, TNFRSF1B, CARMIL2, ITK, RP11-15J23.1, MGAT4C, TESPA1,
RP11-1109M24.12, DUX4L4, TIMD4, CHRNA2, LARP7P2, FAM120C, KIR3DL3, ARHGAP42P3, RP11-536C10.13, IQGAP2, PGM2L1, SZT2, UBQLN3, SPATA31A5, INO80C, APOL4, LLNLF-173C4.1, SPOCK2, CYB5R4, STUM, HLA-F, RAB11FIP4, PRKCQ, OR5BE1P, ZC3H12D,
UGT3A1, LOXHD1, ZNF445, TARM1, PRR21, GPR15, TEX9, KDELR1, KIF5C, ZNF462, ZNF493, PASK, LARGE1, OR2B4P, STAG3, RP11-384D10.1, C4BPB, PPP1R16B, RIMS3, IGSF9, TTBK1, RP11-574M7.1, SEPTIN7P2, CD163, DMRTC1B,
ACSF3, CTD-2537I9.19, P2RY8, CGNL1, ZNF471, TPTEP1, PDE3B, MECOM, GOLGA2P5, NSG2, OR2H1, CSTPP1, AKR1B15, HTR5A, EIF4EBP2P3, ARHGAP45, CECR2, C10orf120, RNASE9, BTLA, STAB1, RP11-158C21.2, SIGLEC29P, PLCB2, CTD-2311M21.2,
MTND3P22, LPA, CBFA2T3, LTBP3, KLK15, COL6A4P2, PPIAL4G, RP11-308D16.2, CHFR, IGFL4, PIK3R5, TIGD1, PRR20C, IGSF21, C12orf76, CYP11B1, MYO15B, LCK, KLRD1, DYRK1A, ANKRD20A19P, RP11-578F21.4, TNFSF11, RP11-24M17.5, SAMHD1,
ADAM32, DUX4L18, AVPR1B, RP11-536C10.20, MDN1, CICP16, WASF5P, XKR7, CCDC88B, SBK1, SHISA7, IGHVII-1-1, SSTR3, PTPRS, IL9R, ACSM2A, PEAK1, HLA-DQA1, CHGB, CALB1, PFN1P1, RP5-1155K23.4, RP11-321E2.2, RASAL3, CAPS2
